# positive regulation of intracellular signal transduction (GO:1902533)

Organism: Homo sapiens
Source: miEAA, GO Annotations indirect mature

microRNAs (248):
hsa-miR-5010-5p, hsa-miR-548bb-3p, hsa-miR-1249-5p, hsa-miR-4768-3p, hsa-miR-6729-3p, hsa-miR-3191-3p, hsa-miR-92a-2-5p, hsa-miR-128-3p, hsa-miR-6819-3p, hsa-miR-5197-5p, hsa-miR-589-3p, hsa-miR-422a, hsa-miR-1296-3p, hsa-miR-2114-5p, hsa-miR-584-5p, hsa-miR-149-5p, hsa-miR-3136-5p, hsa-miR-4725-3p, hsa-miR-199b-3p, hsa-miR-411-5p, hsa-miR-4711-3p, hsa-miR-548ac, hsa-miR-511-5p, hsa-miR-34a-3p, hsa-miR-6716-5p,
hsa-miR-4533, hsa-miR-4688, hsa-miR-3121-3p, hsa-miR-6133, hsa-miR-5586-3p, hsa-miR-6878-5p, hsa-miR-140-3p, hsa-miR-199a-3p, hsa-miR-4695-5p, hsa-miR-7111-5p, hsa-miR-186-3p, hsa-miR-302d-5p, hsa-miR-6130, hsa-miR-3619-5p, hsa-miR-4705, hsa-miR-6738-5p, hsa-miR-8069, hsa-miR-8071, hsa-miR-548e-5p, hsa-miR-7847-3p, hsa-miR-4761-5p, hsa-miR-124-3p, hsa-miR-6079, hsa-miR-2110, hsa-miR-4513,
hsa-miR-6501-5p, hsa-miR-1224-5p, hsa-miR-4456, hsa-miR-378b, hsa-miR-6870-5p, hsa-miR-195-5p, hsa-miR-4525, hsa-miR-185-5p, hsa-miR-5194, hsa-miR-1912-3p, hsa-miR-526b-5p, hsa-miR-8085, hsa-miR-31-3p, hsa-miR-378f, hsa-miR-6847-5p, hsa-miR-744-3p, hsa-miR-196a-5p, hsa-miR-6766-3p, hsa-miR-2392, hsa-miR-4254, hsa-miR-4652-5p, hsa-miR-362-3p, hsa-miR-4447, hsa-miR-378c, hsa-miR-765,
hsa-miR-6760-5p, hsa-miR-3065-3p, hsa-miR-522-3p, hsa-miR-188-3p, hsa-miR-4694-3p, hsa-miR-548c-3p, hsa-miR-627-3p, hsa-miR-6795-5p, hsa-miR-4271, hsa-miR-7112-3p, hsa-miR-6810-5p, hsa-miR-4644, hsa-miR-5588-3p, hsa-miR-329-3p, hsa-miR-3664-3p, hsa-miR-3617-3p, hsa-miR-1236-5p, hsa-miR-6736-3p, hsa-miR-1251-3p, hsa-miR-7976, hsa-miR-3149, hsa-miR-664a-5p, hsa-miR-3137, hsa-miR-6069, hsa-miR-3144-5p,
hsa-miR-3153, hsa-miR-4267, hsa-miR-922, hsa-miR-378a-3p, hsa-miR-192-5p, hsa-miR-4794, hsa-miR-4438, hsa-miR-378i, hsa-miR-4782-3p, hsa-miR-6127, hsa-miR-4274, hsa-miR-5093, hsa-miR-625-5p, hsa-miR-4439, hsa-miR-16-5p, hsa-miR-197-3p, hsa-miR-943, hsa-miR-761, hsa-miR-4291, hsa-miR-378d, hsa-miR-3174, hsa-miR-6855-3p, hsa-miR-4433a-5p, hsa-miR-4665-5p, hsa-miR-1272,
hsa-miR-5192, hsa-miR-548d-3p, hsa-miR-4753-3p, hsa-miR-6873-5p, hsa-miR-6728-3p, hsa-miR-4472, hsa-miR-4779, hsa-miR-18a-5p, hsa-miR-1322, hsa-miR-3179, hsa-miR-130b-5p, hsa-miR-6872-3p, hsa-miR-326, hsa-miR-1914-3p, hsa-miR-216a-5p, hsa-miR-6731-5p, hsa-miR-3165, hsa-miR-4735-5p, hsa-miR-670-3p, hsa-miR-126-3p, hsa-miR-4330, hsa-miR-424-5p, hsa-miR-892b, hsa-miR-7109-3p, hsa-miR-4693-3p,
hsa-miR-15a-5p, hsa-miR-4306, hsa-miR-5087, hsa-miR-4689, hsa-miR-6818-5p, hsa-miR-4519, hsa-miR-378h, hsa-miR-214-3p, hsa-miR-604, hsa-miR-4445-5p, hsa-miR-500b-3p, hsa-miR-219a-5p, hsa-miR-4727-3p, hsa-miR-21-5p, hsa-miR-496, hsa-miR-4423-5p, hsa-miR-497-5p, hsa-miR-1238-3p, hsa-miR-3690, hsa-miR-590-3p, hsa-miR-15b-5p, hsa-miR-6733-5p, hsa-miR-6890-5p, hsa-miR-106b-5p, hsa-miR-892c-5p,
hsa-miR-1253, hsa-miR-508-3p, hsa-miR-7-5p, hsa-miR-142-3p, hsa-miR-1228-3p, hsa-miR-32-5p, hsa-miR-4773, hsa-miR-548m, hsa-miR-218-2-3p, hsa-miR-6129, hsa-miR-4510, hsa-miR-6795-3p, hsa-miR-636, hsa-miR-6838-5p, hsa-miR-4470, hsa-miR-3129-5p, hsa-miR-4446-3p, hsa-miR-4784, hsa-miR-744-5p, hsa-miR-181b-5p, hsa-miR-138-5p, hsa-miR-4723-5p, hsa-miR-497-3p, hsa-miR-6880-5p, hsa-miR-4268,
hsa-miR-221-3p, hsa-miR-96-5p, hsa-miR-6858-5p, hsa-miR-3654, hsa-miR-224-3p, hsa-miR-6830-3p, hsa-miR-6793-3p, hsa-miR-548z, hsa-miR-3646, hsa-miR-3675-5p, hsa-miR-7151-3p, hsa-miR-4715-3p, hsa-miR-147a, hsa-miR-96-3p, hsa-miR-302b-5p, hsa-miR-4775, hsa-miR-548h-3p, hsa-miR-758-5p, hsa-miR-7977, hsa-miR-4765, hsa-miR-4433a-3p, hsa-miR-6510-5p, hsa-miR-3915, hsa-miR-5088-5p, hsa-miR-218-5p,
hsa-miR-877-5p, hsa-miR-1227-3p, hsa-miR-6780b-5p, hsa-miR-6739-5p, hsa-miR-378e, hsa-miR-5698, hsa-miR-3158-3p, hsa-miR-215-5p, hsa-miR-222-3p, hsa-miR-92b-3p, hsa-miR-6743-5p, hsa-miR-3150b-3p, hsa-miR-6877-3p, hsa-miR-3202, hsa-miR-1295b-5p, hsa-miR-455-5p, hsa-miR-1275, hsa-miR-6857-3p, hsa-miR-4257, hsa-miR-6797-5p, hsa-miR-665, hsa-miR-20b-3p, hsa-miR-6515-5p
